proton-transporting ATP synthase complex
Homo sapiens, Harmonizome dataset GO Cellular Component Annotations 2023

A proton-transporting two-sector ATPase complex that catalyzes the phosphorylation of ADP to ATP during oxidative phosphorylation. The complex comprises a membrane sector (F0) that carries out proton transport and a cytoplasmic compartment sector (F1) that catalyzes ATP synthesis by a rotational mechanism; the extramembrane sector (containing 3 a and 3 b subunits) is connected via the d-subunit to the membrane sector by several smaller subunits. Within this complex, the g and e subunits and the 9-12 c subunits rotate by consecutive 120 degree angles and perform parts of ATP synthesis. This movement is driven by the hydrogen ion electrochemical potential gradient. (Gene Ontology, GO_0045259)

Link: http://amigo.geneontology.org/amigo/term/GO:0045259
Set type: cellular component
Association: gene-cellular component associations from curated gene annotations
Measurement: association by literature curation

Genes (19):
ATP5F1E ATP5MC3 ATP5F1EP2 ATP5F1A ATP5MK ATP5MF ATP5ME ATP5PF ATP5MJ ATP5MC2 ATP5PD ATP5PB ATP5F1D ATP5MGL ATP5MG ATP5F1C ATP5PO ATP5F1B ATP5MC1
